microRNA set: CCR1
Species: Homo sapiens
Database: miEAA, miRTarBase mature

microRNAs (2):
- hsa-miR-181d-3p
- hsa-miR-21-5p
